Organism: Homo sapiens
Source: miEAA, HMDD precursor

microRNAs (2):
hsa-mir-21 hsa-mir-34b

microRNA set: Seizures
